# skeletal muscle acetylcholine-gated channel clustering

Organism: Homo sapiens
Source: Gene Ontology annotations
Aspect: biological process
Evidence codes: IEA electronic annotation; ISS sequence or structural similarity

The accumulation of acetylcholine-gated cation channels in a narrow, central region of muscle fibers, in apposition to nerve terminals.

Genes annotated directly (5):
- MUSK (muscle associated receptor tyrosine kinase): involved in, ISS; IEA
- LRP4 (LDL receptor related protein 4): involved in, ISS; IEA
- RAPSN (receptor associated protein of the synapse): involved in, IEA
- DNAJA3 (DnaJ heat shock protein family (Hsp40) member A3): involved in, ISS
- FNTA (farnesyltransferase, CAAX box, subunit alpha): involved in, IEA

Identifier: GO:0071340
Synonyms: skeletal muscle AChR clustering; skeletal muscle nicotinic acetylcholine receptor clustering
Parent terms: is a receptor clustering; part of postsynaptic membrane organization; part of neuromuscular junction development
